Gene list: MP_ABNORMAL_BONE_TRABECULAR_SPACING
Species: Mus musculus
Database: MSigDB 2026.2.Mm, Mammalian Phenotype Ontology
Description: any deviation in the amount of space between trabeculae in cancellous bone
Exact source: MP:0013629

Members (52):
- Acbd5 (acyl-Coenzyme A binding domain containing 5)
- Ager (advanced glycosylation end product-specific receptor)
- Ano5 (anoctamin 5)
- Bbln (bublin coiled coil protein)
- Ccdc154 (coiled-coil domain containing 154)
- Ciita (class II transactivator)
- Clcn7 (chloride channel, voltage-sensitive 7)
- Clec11a (C-type lectin domain family 11, member a)
- Col1a1 (collagen, type I, alpha 1)
- Cxxc5 (CXXC finger 5)
- Dpp3 (dipeptidylpeptidase 3)
- F2r (coagulation factor II thrombin receptor)
- Fgfr3 (fibroblast growth factor receptor 3)
- Gas5 (growth arrest specific 5)
- Gna11 (guanine nucleotide binding protein, alpha 11)
- Gt(ROSA)26Sor (gene trap ROSA 26, Philippe Soriano)
- Gulp1 (GULP, engulfment adaptor PTB domain containing 1)
- Ibsp (integrin binding sialoprotein)
- Idh2 (isocitrate dehydrogenase 2 (NADP+), mitochondrial)
- Idua (iduronidase, alpha-L)
- Ifitm5 (interferon induced transmembrane protein 5)
- Itln1 (intelectin 1 (galactofuranose binding))
- Lgals3 (lectin, galactose binding, soluble 3)
- Lrp4 (low density lipoprotein receptor-related protein 4)
- Mecom (MDS1 and EVI1 complex locus)
- Mir185 (microRNA 185)
- Mir188 (microRNA 188)
- Nbr1 (NBR1, autophagy cargo receptor)
- Notch2 (notch 2)
- Pcdh7 (protocadherin 7)
- Plekhm1 (pleckstrin homology and RUN domain containing M1)
- Pls3 (plastin 3 (T-isoform))
- Ppib (peptidylprolyl isomerase B)
- Rin3 (Ras and Rab interactor 3)
- Runx2 (runt related transcription factor 2)
- Selenow (selenoprotein W)
- Sfrp4 (secreted frizzled-related protein 4)
- Slc24a3 (solute carrier family 24 (sodium/potassium/calcium exchanger), member 3)
- Slc39a14 (solute carrier family 39 (zinc transporter), member 14)
- Snx10 (sorting nexin 10)
- Socs2 (suppressor of cytokine signaling 2)
- Son (Son DNA binding protein)
- Spon1 (spondin 1, (f-spondin) extracellular matrix protein)
- Sqstm1 (sequestosome 1)
- Tars3 (threonyl-tRNA synthetase 3)
- Tead3 (TEA domain family member 3)
- Terc (telomerase RNA component)
- Tm4sf19 (transmembrane 4 L six family member 19)
- Tmem18 (transmembrane protein 18)
- Tnfrsf11a (tumor necrosis factor receptor superfamily, member 11a, NFKB activator)
- Tnfsf14 (tumor necrosis factor (ligand) superfamily, member 14)
- Zfp467 (zinc finger protein 467)
